Organism: Arabidopsis thaliana
Source: Gene Ontology annotations
Aspect: biological process
Evidence codes: IEA electronic annotation; IMP mutant phenotype

Genes annotated directly (4):
- AT1G11060 (WAPL (Wings apart-like protein regulation of heterochromatin) protein): involved in, IMP PMID:25033056
- AT3G10440 (Shugoshin C terminus): involved in, IEA
- AT3G44960 (shugoshin): involved in, IEA
- AT5G04320 (Shugoshin C terminus): involved in, IEA

GO term: meiotic sister chromatid segregation
The cell cycle process in which sister chromatids are organized and then physically separated and randomly apportioned to two sets during the second division of the meiotic cell cycle.
Identifier: GO:0045144
Synonyms: meiosis II, chromosome segregation
Parent terms: is a sister chromatid segregation; is a meiotic chromosome segregation; is a chromosome organization involved in meiotic cell cycle; part of meiosis II
